GO term: positive regulation of low-density lipoprotein particle receptor catabolic process
Species: Homo sapiens
Database: Gene Ontology annotations
Description: Any process that activates or increases the frequency, rate or extent of the chemical reactions and pathways resulting in the breakdown of low-density lipoprotein particle receptors.
Identifier: GO:0032805
Synonyms: positive regulation of low-density lipoprotein receptor breakdown; positive regulation of low-density lipoprotein receptor catabolic process; positive regulation of low-density lipoprotein receptor catabolism; positive regulation of low-density lipoprotein receptor degradation; up regulation of low-density lipoprotein receptor catabolic process; up-regulation of low-density lipoprotein receptor catabolic process
Parent terms: is a regulation of low-density lipoprotein particle receptor catabolic process; is a positive regulation of protein catabolic process; is a positive regulation of receptor catabolic process
Regulates: positively regulates low-density lipoprotein particle receptor catabolic process
Aspect: biological process
Evidence codes: IDA direct assay

Genes annotated directly (3):
- ABCA2 (ATP binding cassette subfamily A member 2): acts upstream of, IDA (occurs in neuron) PMID:21810484
- APOE (apolipoprotein E): involved in, IDA PMID:15950758
- PCSK9 (proprotein convertase subtilisin/kexin type 9): involved in, IDA PMID:22081141; IDA (regulates transport of LDLR; occurs in hepatocyte; part of negative regulation of receptor recycling; regulates transport of low-density lipoprotein particle; part of negative regulation of low-density lipoprotein particle clearance) PMID:22848640
